CG17404
Drosophila melanogaster, FlyEnrichr library GO Molecular Function 2018

Set type: genes annotated to a Gene Ontology molecular function

Genes (50):
alphaTry, aqrs, betaTry, CG10232, CG10405, CG10472, CG10764, CG11841, CG11842, CG11843, CG12133, CG12256, CG1299, CG13744, CG14892, CG16710, CG16749, CG18478, CG18735, CG18754, CG3117, CG31219, CG31265, CG31266, CG31267,
CG31954, CG32269, CG32523, CG32808, CG33160, CG3355, CG34130, CG3916, CG4053, CG4613, CG4914, CG5255, CG5390, CG6592, CG6865, CG9733, CG9737, Corin, ea, gd, Hayan, modSP, psh, rho-5, yip7
